# dopamine

Organism: Homo sapiens
Source: Enrichr library DSigDB
Set type: genes related to a drug: targets, kinase assay hits, perturbation signatures and literature links
Resource: http://tanlab.ucdenver.edu/DSigDB/DSigDBv1.0/

Genes (31):
KDM4E, CA7, ADRA2A, HSD17B10, CA14, TDP1, DRD4, DRD3, CA12, CA2, MTNR1A, APEX1, CA5A, CA3, FEN1, SLC6A2, DRD1, DRD2, HIF1A, MPHOSPH8, NFE2L2, RECQL, CA1, EHMT2, MTNR1B,
TP53, CA4, CA9, CA6, CA5B, SLC6A3
